microRNA set: smooth muscle cell chemotaxis (GO:0071670)
Species: Homo sapiens
Database: miEAA, GO Annotations indirect mature

microRNAs (25):
hsa-miR-1-3p, hsa-miR-1272, hsa-miR-1322, hsa-miR-224-5p, hsa-miR-24-1-5p, hsa-miR-24-2-5p, hsa-miR-24-3p, hsa-miR-29a-3p, hsa-miR-29b-3p, hsa-miR-29c-3p, hsa-miR-30b-5p, hsa-miR-3160-5p, hsa-miR-34a-5p, hsa-miR-34c-5p, hsa-miR-3661, hsa-miR-4485-5p, hsa-miR-483-3p, hsa-miR-5193, hsa-miR-5195-5p, hsa-miR-631, hsa-miR-633, hsa-miR-660-3p, hsa-miR-767-5p, hsa-miR-888-5p, hsa-miR-9-5p
